# carbonate dehydratase activity

Organism: Bos taurus
Source: Gene Ontology annotations
Aspect: molecular function
Evidence codes: IBA biological aspect of ancestor; IEA electronic annotation; ISS sequence or structural similarity; NAS non-traceable author statement

Catalysis of the reaction: hydrogencarbonate + H+ = CO2 + H2O.

Genes annotated directly (5):
- CA1 (carbonic anhydrase I): enables, IEA; ISS; IBA
- CA2 (carbonic anhydrase 2): enables, IEA; IBA; ISS
- CA3 (carbonic anhydrase 3): enables, IEA; ISS; IBA
- CA4 (carbonic anhydrase 4): enables, IEA; ISS; IBA
- CA6 (carbonic anhydrase 6): enables, IEA; IBA; ISS

Genes annotated directly: enables, IEA; IBA (7):
- CA12 (carbonic anhydrase 12)
- CA14 (carbonic anhydrase 14)
- CA5B (carbonic anhydrase 5B)
- CA7 (carbonic anhydrase 7)
- CA9 (carbonic anhydrase 9)
- LOC100847874 (carbonic anhydrase 1-like)
- LOC784254 (carbonic anhydrase 1)

Genes annotated directly: enables, IEA (5):
CA10, CA11, CA13, CA5A, CA8

Shown not to apply (1):
- CA11 : enables, NAS PMID:9878252

Identifier: GO:0004089
Synonyms: carbonic anhydrase activity
Parent terms: is a hydro-lyase activity
